PMC5552680-41598 2017 8329 MOESM2 ESM.xlsx-Down regulated-ENSEMBL GENE ID
Homo sapiens, Enrichr library Rummagene signatures

Study: PMC5552680
Set type: gene sets mined from supplementary tables of open-access papers
Resource: https://rummagene.com/

Labelled down (1017):
A2M AADAC AASDH ABAT ABCA8 ABCC9 ABHD5 ABI3BP ACKR3 ACKR4 ACOX2 ACP2 ACSL5 ACTA2 ACTRT3 ACVRL1 ADAM12 ADAMTS1 ADAMTS12 ADAMTS2 ADAMTS6 ADAMTSL1 ADAMTSL4 ADGRA2 ADGRF5
ADRA2A AGMAT AGTR1 AJAP1 AK5 AK8 AKAP12 ALCAM ALDH1A2 ALDH1A3 ALG13 ALG14 ALKAL2 ALOX5 AMPD3 AMPH ANGPT1 ANGPTL4 ANK3 ANKH ANKRD12 ANKRD22 ANKRD44 ANO1 ANTXR1
ANTXR2 ANXA3 AOX1 APCDD1 APH1B API5 AQP3 AR ARHGAP24 ARHGAP5 ARHGDIB ARHGEF9 ARID1B ARL10 ARL14 ARMCX4 ARNT2 ARSB ARSK ARX ASPH ASPN ATOH8 ATP10A ATP6V0E1
ATP8A1 ATP8B1 ATRX AVIL B3GALT2 BACE1 BAG4 BARX1 BDNF BEND6 BEX1 BEX2 BHMT2 BLTP3B BMP2 BMP2K BMP6 BOC BOD1L1 BOLA2 BOLA2B BRAF BRINP3 BRWD3 BST1
BTG1 BTRC C1S CAB39L CACNA1A CACNA2D1 CACNB2 CACNB4 CADPS CALD1 CALHM5 CALHM6 CAMK2N1 CARD6 CAVIN2 CAVIN3 CBLB CCDC32 CCDC80 CCDC81 CCL11 CCL13 CCL2 CCL20 CCL26
CCL8 CCN4 CCND2 CCND3 CD1D CD274 CD36 CD44 CD52 CD53 CD93 CDC42 CDC42BPA CDCP1 CDH11 CDH13 CDH6 CDK14 CDKN1C CEACAM1 CEACAM21 CEACAM5 CEACAM6 CEACAM7 CELF2
CEMIP CENPV CEP126 CERS6 CFAP251 CFAP263 CFAP299 CFAP70 CFB CFH CHGB CHI3L1 CHL1 CHODL CHSY3 CHURC1 CILP CLEC11A CLIC6 CLU CMIP CNN1 COL10A1 COL11A1 COL12A1
COL13A1 COL15A1 COL1A1 COL1A2 COL3A1 COL5A1 COL5A2 COL5A3 COL6A3 COMP COPZ2 COX7A1 CPA3 CPB1 CPE CPED1 CPXM2 CRACDL CRACR2A CREB3L1 CREM CRLF1 CRLS1 CRP CSGALNACT1
CSRNP3 CTBP1 CTDSPL CTSK CTSO CUX1 CXCL1 CXCL10 CXCL12 CXCL2 CXCL3 CXCR4 CYBB CYFIP2 CYP1B1 CYP2E1 CYP3A5 CYTL1 DAAM2 DAPP1 DAW1 DCHS1 DCN DDAH1 DDX17
DDX3Y DDX43 DEPTOR DEUP1 DHRS2 DHX29 DIO2 DKK1 DKK2 DKK3 DLK1 DMXL2 DNAH1 DNER DOCK11 DOK5 DPF3 DPT DRP2 DSEL DSP DUOX2 DUSP16 DUSP2 DYNC1I2
EBF1 EBF2 EBF3 EDIL3 EDNRA EDNRB EED EEF1D EFEMP1 EFEMP2 EFS EGR1 EGR3 EGR4 EHD3 EIF1AX EIF1AY EIF5A2 ELFN2 EMC7 EMCN EML5 EMP1 EMSY ENDOD1
ENPEP ENPP2 ENPP4 ENTPD4 EPB41L2 EPB41L3 EPC1 EPG5 EPHA1 EPHA5 EPM2A ERO1B ESM1 ETNK1 ETS2 EVA1C EVI2A EVI2B EXOSC3 F2R F2RL2 FAM107B FAM131A FAM162B FAM20A
FAM241A FAM24A FAM24B FAM3B FAM43A FANK1 FAP FAS FBN1 FBN2 FCF1 FCGRT FCMR FGA FGF1 FGF5 FGF7 FGF9 FGFR1 FGL2 FIBIN FILIP1L FKBP10 FKBP1A FKBP1C
FKBP7 FLI1 FLT1 FMNL3 FMO1 FMO3 FMO4 FMOD FN1 FNIP2 FOXE1 FOXF1 FOXF2 FOXN3 FOXO1 FST FSTL1 FSTL3 FUT4 FXYD6 FXYD6P3 FZD7 G0S2 GAB1 GADD45G
GALC GALNT15 GALNT2 GALNT5 GAREM1 GC GCG GDNF GEM GGACT GHR GIMAP6 GIPC2 GLB1L GLI2 GLIPR1 GLRX GLT8D2 GMFG GNAS GNB4 GPAT2 GPATCH2L GPCPD1 GPR155
GPR183 GPR65 GPR68 GPX7 GRAMD2B GREM1 GRIA3 GRK5 GSTM3 GTPBP8 GYPA GYPB GYPE H3-3A H3-5 HACD4 HAS2 HAUS2 HBEGF HCLS1 HECTD1 HECW2 HENMT1 HEPH HHIP
HIC1 HIVEP3 HMBOX1 HMCN1 HOMER1 HOOK3 HOPX HOXA5 HOXB5 HS3ST3A1 HS3ST3B1 HSD11B1 HSD17B2 HSD17B6 HSPA5 HSPB3 HSPB6 HSPB7 HTRA1 IAPP ID2 IER3IP1 IFNLR1 IGF1 IGFBP4
IGFBP5 IGFBP6 IGHMBP2 IKZF2 IL11 IL17RA IL1A IL1B IL24 IL6 INAFM2 ING3 INHBA INMT INPP4A INTS7 IQGAP2 IRAG1 IRAG2 IRAK3 IRS1 IRX4 ISL1 ITGA11 ITGA8
ITGAM ITGBL1 JAG1 JAM3 JCAD JHY KBTBD8 KCNAB1 KCNC4 KCND2 KCND3 KCNE3 KCNJ2 KCNJ8 KCNK2 KCTD12 KCTD20 KDM5D KIAA1755 KIF13A KISS1R KIT KLF4 KLF9 KLHL13
KLHL3 KLHL41 KREMEN1 KRT23 KRT33A KRTAP1-1 KRTAP1-3 KRTAP1-4 KRTAP1-5 KSR1 KYNU LACC1 LAMA2 LAMA4 LAMC2 LAMTOR3 LAPTM5 LCORL LCP2 LDB2 LHFPL6 LIFR LIMK2 LIN7A LMCD1
LMF1 LMO2 LMO7 LMOD1 LOX LOXL3 LPAR1 LPAR3 LPAR6 LPCAT2 LPXN LRATD1 LRRC15 LRRC17 LRRC32 LRRC8C LRRFIP1 LRRN3 LRRN4CL LTN1 LUM LXN LYRM9 MAB21L1 MACC1
MAF MAFB MAFF MAGI2 MAGT1 MAMLD1 MAN1C1 MAN2A1 MAP1A MAP2K3 MAP3K13 MAP3K7CL MAPK13 MAPRE2 MARCHF3 MASP1 MBP MCL1 MCOLN3 MDFIC MED13L MED31 MEDAG MEGF6 MEST
MFAP2 MFAP4 MGARP MGP MIB2 MICAL2 MICOS10 MID2 MLPH MLXIP MMP1 MMP12 MMP14 MMP16 MMP19 MMP3 MN1 MOB3B MOCS2 MR1 MRAS MRGPRF MRPL57 MRPS15 MTPN
MTR MUC20 MYCT1 MYH10 MYLK MYO10 MYOCD MYOZ2 MYT1 MZT1 NALCN NAP1L2 NAP1L3 NAP1L5 NAV3 NEFM NEGR1 NES NEXN NFASC NFATC2 NFATC4 NFIA NFIC NFKBIZ
NGF NID1 NID2 NINJ2 NINL NIPAL2 NKAIN4 NKX2-3 NLRP2 NLRP7 NMNAT1 NMRK1 NOG NOTCH3 NOX4 NPAS3 NPR3 NPTX1 NR4A1 NR4A2 NR4A3 NREP NRIP3 NRK NRROS
NRXN3 NSG1 NYNRIN OCLN OGN OLFM4 OLFML1 OLR1 ONECUT2 OPA3 OPCML ORMDL3 OSBPL8 OSR1 OSR2 OTUD1 OXTR P3H3 P4HA3 PABPC4L PAK1 PAMR1 PAPPA PAPSS2 PARD3B
PBLD PBX3 PCDH10 PCDH18 PCDH9 PCDHB2 PCDHB4 PCDHB5 PCSK1 PCSK5 PDE1A PDE3A PDE4B PDE4DIP PDE5A PDE7A PDE7B PDE8B PDGFD PDGFRA PDGFRL PDK4 PDLIM4 PDPK1 PDPK2P
PEAR1 PECAM1 PEG3 PELI1 PENK PERP PGAP3 PGK1 PGM2L1 PHACTR2 PHETA2 PHF3 PIK3IP1 PIPOX PIWIL4 PLA2G4A PLA2R1 PLAG1 PLAGL1 PLAT PLEKHA4 PLN PLPP4 PLPP5 PLXDC1
PLXDC2 PLXND1 POMP POSTN PPARGC1B PPM1K PPP1R14A PPP1R3C PPP1R3E PREX2 PRG4 PRKAR2B PRR16 PRR5L PRRX1 PRSS1 PRSS12 PRSS2 PRSS3 PRSS35 PRSS3P2 PRXL2A PSD3 PSG1 PSG3
PSG4 PSG6 PSG7 PSG8 PSG9 PSMD9 PSTPIP2 PTGDS PTGIS PTGS1 PTGS2 PTN PTPRC PTPRN PUS7L QKI QPCT RAB2A RAB33A RAB3B RAD23B RAMP1 RAPH1 RARA RASD1
RASEF RASGEF1B RASGRP1 RASSF8 RBM25 RBM33 RBM41 RBP4 RCBTB2 RCN3 RECK REG1A REG1B REN RER1 RERG RFLNB RFTN1 RFTN2 RGCC RGMB RGS1 RGS2 RGS4 RGS5
RHEB RHOJ RIPOR2 RIPOR3 RNF125 RNF180 RORA RPLP2 RPS27L RPS4X RPUSD3 RRBP1 RREB1 RUNX1T1 S100A8 S1PR3 SACK1B SALL2 SAMD9L SATB1 SCFD2 SCG2 SCG5 SCIN SCN2A
SCN2B SCN4A SCUBE2 SCUBE3 SDAD1 SDCCAG8 SDK2 SEC61B SELENOP SEPTIN11 SEPTIN6 SERPINB2 SERPINB7 SERPINB9 SERPINE2 SERPINF1 SERPING1 SETDB2 SF1 SFRP1 SFRP2 SGCD SGIP1 SH3BGRL2 SH3GL2
SH3RF1 SHISA3 SHISAL1 SKI SLA SLC15A2 SLC16A6 SLC1A7 SLC22A4 SLC2A13 SLC2A14 SLC2A3 SLC31A2 SLC40A1 SLC46A3 SLC7A8 SLC9B2 SLFN11 SLFN13 SMARCA2 SMCHD1 SMURF2 SNAP25 SNCAIP SNED1
SNRPE SNX25 SOBP SOCS2 SOCS5 SOX4 SPARC SPATS2L SPG7 SPIDR SPINK1 SPON1 SPRY1 SPTBN1 SRGN SRPX2 SSPN SSTR1 SSU72 STAMBPL1 STARD13 STAT4 STC2 STEAP2 STK17B
STK4 STMN2 STMN3 STXBP5 SUGCT SULF1 SUN1 SVEP1 SYNC SYNDIG1 SYNE1 SYNJ2BP SYNPO2 SYNPO2L SYTL2 SYTL4 TACSTD2 TAF5L TAGLN TBC1D1 TBC1D32 TBX3 TBXA2R TCEAL7 TCF21
TCF4 TCIM TDO2 TDRD12 TEK TENT5A TF TFPI TFPI2 TGM2 TGOLN2 THAP2 THBS1 THBS2 THOC7 THY1 TIMP3 TLCD2 TLE2 TMED5 TMEFF2 TMEM107 TMEM125 TMEM165 TMEM176A
TMEM176B TMEM178A TMEM200A TMEM204 TMEM35A TMEM47 TMEM52B TMOD2 TMTC1 TMTC3 TMX3 TNFAIP3 TNFRSF10A TNFRSF10B TNFRSF10C TNFRSF10D TNFRSF11B TNFRSF21 TNFSF13B TNFSF15 TNFSF4 TNS1 TRAF3IP3 TRAM2 TRERF1
TRIB2 TRIM52 TRPC4 TRPV2 TSC22D1 TSHZ1 TSHZ2 TSHZ3 TSLP TSPAN5 TTC27 TTR TUB TWIST2 TYRP1 UBE2H UBE2QL1 UNC5B USP35 USP53 USP7 USP9Y UTP25 UTY VAMP1
VAMP4 VANGL2 VAV3 VCAM1 VDR VEGFC VEPH1 VGLL3 WDR41 WNK1 WNK4 WNT5A WRNIP1 XAF1 XIRP1 XPNPEP3 XYLT1 YBX3 YY1 ZBED6 ZBTB47 ZC4H2 ZCCHC2 ZFPM2 ZKSCAN7
ZMYM2 ZMYM5 ZMYND12 ZNF24 ZNF486 ZNF506 ZNF521 ZNF585A ZNF585B ZNF654 ZNF679 ZNF722 ZNF735 ZNF804A ZNF827 ZNF846 ZNF852
